Organism: Homo sapiens
Source: Enrichr library Jensen DISEASES
Set type: genes associated with a disease
Resource: http://diseases.jensenlab.org/

Genes (18):
- ANGPT2 (angiopoietin 2)
- ARG2 (arginase 2)
- ATP7B (ATPase copper transporting beta)
- CD38 (CD38 molecule)
- CDKN1C (cyclin dependent kinase inhibitor 1C)
- CPVL (carboxypeptidase vitellogenic like)
- DEFB127 (defensin beta 127)
- EPO (erythropoietin)
- FLT1 (fms related receptor tyrosine kinase 1)
- FZD4 (frizzled class receptor 4)
- IGF1 (insulin like growth factor 1)
- INPP5J (inositol polyphosphate-5-phosphatase J)
- KDR (kinase insert domain receptor)
- NDP (norrin cystine knot growth factor NDP)
- SERPINH1 (serpin family H member 1)
- SUCNR1 (succinate receptor 1)
- TSPAN12 (tetraspanin 12)
- VEGFA (vascular endothelial growth factor A)

Gene set: Retinopathy of prematurity
